# abnormal optic disk morphology

Organism: Mus musculus
Source: Mouse Genome Informatics, Mammalian Phenotype annotations of single-gene genotypes

any structural anomaly of the area in the retina where all of the axons of the ganglion cells exit the retina to form the optic nerve

Genes whose perturbation gives this phenotype (80):
- Elp1 (elongator complex protein 1): Elp1<tm1.2Id>/Elp1<tm1.2Id> PMID:22922231
- tmgc24: tmgc24/tmgc24
- Dnm1l (dynamin 1-like): Dnm1l<tm1b(KOMP)Wtsi>/Dnm1l<+>
- Pcif1 (phosphorylated CTD interacting factor 1): Pcif1<em1(IMPC)Bay>/Pcif1<em1(IMPC)Bay>
- Nos1ap (nitric oxide synthase 1 (neuronal) adaptor protein): Nos1ap<tm1b(KOMP)Wtsi>/Nos1ap<tm1b(KOMP)Wtsi>
- Opa1 (OPA1, mitochondrial dynamin like GTPase): Opa1<M1Bewi>/Opa1<+> PMID:17314202
- Etfb (electron transferring flavoprotein, beta polypeptide): Etfb<em1(IMPC)Hmgu>/Etfb<+>
- Sesn1 (sestrin 1): Sesn1<tm1b(EUCOMM)Wtsi>/Sesn1<tm1b(EUCOMM)Wtsi>
- Gdf6 (growth differentiation factor 6): Gdf6<tm1Lex>/Gdf6<tm1Lex>; Gdf6<em1(IMPC)Ccpcz>/Gdf6<+>
- Ccdc34 (coiled-coil domain containing 34): Ccdc34<em1(IMPC)J>/Ccdc34<em1(IMPC)J>
- Sox2 (SRY (sex determining region Y)-box 2): Sox2<em1(IMPC)Mbp>/Sox2<+>
- Mab21l1 (mab-21-like 1): Mab21l1<em1Drf>/Mab21l1<+> PMID:36413568
- Mettl5 (methyltransferase 5, N6-adenosine): Mettl5<em1(IMPC)Hmgu>/Mettl5<em1(IMPC)Hmgu>
- Stx5a (syntaxin 5A): Stx5a<tm1b(EUCOMM)Hmgu>/Stx5a<+>
- Rab3gap2 (RAB3 GTPase activating protein subunit 2): Rab3gap2<tm1b(KOMP)Wtsi>/Rab3gap2<tm1b(KOMP)Wtsi>
- Col18a1 (collagen, type XVIII, alpha 1): Col18a1<tm1.1(KOMP)Vlcg>/Col18a1<tm1.1(KOMP)Vlcg>
- Hmcn1 (hemicentin 1): Hmcn1<em1(IMPC)J>/Hmcn1<em1(IMPC)J>
- Egr1 (early growth response 1): Egr1<tm1b(NCOM)Mfgc>/Egr1<tm1b(NCOM)Mfgc>
- Prdm5 (PR domain containing 5): Prdm5<em1(IMPC)Tcp>/Prdm5<em1(IMPC)Tcp>
- Plekhm1 (pleckstrin homology and RUN domain containing M1): Plekhm1<tm1b(EUCOMM)Hmgu>/Plekhm1<tm1b(EUCOMM)Hmgu>
- Dbnl (drebrin-like): Dbnl<tm1b(KOMP)Wtsi>/Dbnl<tm1b(KOMP)Wtsi>
- Zfp503 (zinc finger protein 503): Zfp503<em1(IMPC)Mbp>/Zfp503<+>
- Zfp930 (zinc finger protein 930): Zfp930<tm1b(KOMP)Wtsi>/Zfp930<tm1b(KOMP)Wtsi>
- Spin1 (spindlin 1): Spin1<tm1.1(KOMP)Vlcg>/Spin1<+>
- Rabgap1 (RAB GTPase activating protein 1): Rabgap1<tm1b(EUCOMM)Hmgu>/Rabgap1<tm1b(EUCOMM)Hmgu>
- Foxd2 (forkhead box D2): Foxd2<em1(IMPC)Hmgu>/Foxd2<+>; Foxd2<em1(IMPC)Hmgu>/Foxd2<em1(IMPC)Hmgu>
- Ppfia2 (protein tyrosine phosphatase, receptor type, f polypeptide (PTPRF), interacting protein (liprin), alpha 2): Ppfia2<tm1b(EUCOMM)Hmgu>/Ppfia2<tm1b(EUCOMM)Hmgu>
- Ints15 (integrator complex subunit 15): Ints15<em1Takas>/Ints15<em1Takas> PMID:36851842; Ints15<em1Takas>/Ints15<+> PMID:36851842; Ints15<em2Takas>/Ints15<+> PMID:36851842
- Rxfp2 (relaxin/insulin-like family peptide receptor 2): Rxfp2<tm1b(EUCOMM)Wtsi>/Rxfp2<tm1b(EUCOMM)Wtsi>
- Zbtb16 (zinc finger and BTB domain containing 16): Zbtb16<em1(IMPC)Mbp>/Zbtb16<em1(IMPC)Mbp>
- Slc7a11 (solute carrier family 7 (cationic amino acid transporter, y+ system), member 11): Slc7a11<tm1b(EUCOMM)Wtsi>/Slc7a11<tm1b(EUCOMM)Wtsi>
- Ap1g1 (adaptor protein complex AP-1, gamma 1 subunit): Ap1g1<tm1b(EUCOMM)Hmgu>/Ap1g1<+>
- Plxna4 (plexin A4): Plxna4<em1(IMPC)Mbp>/Plxna4<em1(IMPC)Mbp>
- Syt8 (synaptotagmin VIII): Syt8<em1(IMPC)J>/Syt8<em1(IMPC)J>
- Nub1 (negative regulator of ubiquitin-like proteins 1): Nub1<tm1b(EUCOMM)Hmgu>/Nub1<tm1b(EUCOMM)Hmgu>
- Pard3 (par-3 family cell polarity regulator): Pard3<tm1b(KOMP)Wtsi>/Pard3<+>
- Smoc1 (SPARC related modular calcium binding 1): Smoc1<tm1b(EUCOMM)Wtsi>/Smoc1<tm1b(EUCOMM)Wtsi>
- Lmna (lamin A): Lmna<tm1b(EUCOMM)Wtsi>/Lmna<+>
- Sh3rf1 (SH3 domain containing ring finger 1): Sh3rf1<em1(IMPC)J>/Sh3rf1<em1(IMPC)J>
- Mettl23 (methyltransferase like 23): Mettl23<em1(IMPC)Hmgu>/Mettl23<em1(IMPC)Hmgu>
- Pde6b (phosphodiesterase 6B, cGMP, rod receptor, beta polypeptide): Pde6b<atrd1>/Pde6b<atrd1> PMID:16123450; Pde6b<atrd2>/Pde6b<atrd2> PMID:16123450; Pde6b<atrd3>/Pde6b<atrd3> PMID:16123450; 1 more
- Ism1 (isthmin 1, angiogenesis inhibitor): Ism1<em1(IMPC)Ccpcz>/Ism1<em1(IMPC)Ccpcz>
- Tmeff2 (transmembrane protein with EGF-like and two follistatin-like domains 2): Tmeff2<em1(IMPC)Hmgu>/Tmeff2<+>
- Arl2bp (ADP-ribosylation factor-like 2 binding protein): Arl2bp<em1(IMPC)J>/Arl2bp<em1(IMPC)J>
- Gulo (gulonolactone (L-) oxidase): Gulo<em1(IMPC)Ccpcz>/Gulo<em1(IMPC)Ccpcz>
- Egln3 (egl-9 family hypoxia-inducible factor 3): Egln3<tm1b(EUCOMM)Wtsi>/Egln3<tm1b(EUCOMM)Wtsi>
- Tbcel (tubulin folding cofactor E-like): Tbcel<em1(IMPC)J>/Tbcel<em1(IMPC)J>
- Mapkapk2 (MAP kinase-activated protein kinase 2): Mapkapk2<tm1b(EUCOMM)Hmgu>/Mapkapk2<tm1b(EUCOMM)Hmgu>
- Rxra (retinoid X receptor alpha): Rxra<tm1.1Pcn>/Rxra<tm1.1Pcn> PMID:19255444
- Ginm1 (glycoprotein integral membrane 1): Ginm1<tm1b(EUCOMM)Wtsi>/Ginm1<tm1b(EUCOMM)Wtsi>
- Stoml1 (stomatin-like 1): Stoml1<em1(IMPC)Tcp>/Stoml1<em1(IMPC)Tcp>
- Cant1 (calcium activated nucleotidase 1): Cant1<tm1b(EUCOMM)Hmgu>/Cant1<+>
- Pitx2 (paired-like homeodomain transcription factor 2): Pitx2<tm1b(EUCOMM)Wtsi>/Pitx2<+>
- Ipo8 (importin 8): Ipo8<tm1.1(KOMP)Vlcg>/Ipo8<tm1.1(KOMP)Vlcg>
- Bach2 (BTB and CNC homology, basic leucine zipper transcription factor 2): Bach2<tm1b(EUCOMM)Wtsi>/Bach2<tm1b(EUCOMM)Wtsi>
- Ahsa1 (AHA1, activator of heat shock protein ATPase 1): Ahsa1<em1(IMPC)J>/Ahsa1<em1(IMPC)J>
- Fkrp (fukutin related protein): Fkrp<tm1Itl>/Fkrp<tm1Itl> PMID:20675713
- Fbn2 (fibrillin 2): Fbn2<em1(IMPC)Rbrc>/Fbn2<em1(IMPC)Rbrc>
- Rcc2 (regulator of chromosome condensation 2): Rcc2<tm1b(EUCOMM)Wtsi>/Rcc2<tm1b(EUCOMM)Wtsi>
- Sptlc3 (serine palmitoyltransferase, long chain base subunit 3): Sptlc3<em1(IMPC)Hmgu>/Sptlc3<em1(IMPC)Hmgu>
- Inhbb (inhibin beta-B): Inhbb<tm1b(EUCOMM)Hmgu>/Inhbb<tm1b(EUCOMM)Hmgu>
- Col1a2 (collagen, type I, alpha 2): Col1a2<tm1b(EUCOMM)Wtsi>/Col1a2<tm1b(EUCOMM)Wtsi>
- Nxn (nucleoredoxin): Nxn<tm1b(EUCOMM)Wtsi>/Nxn<+>
- Bmpr1b (bone morphogenetic protein receptor, type 1B): Bmpr1b<em1(IMPC)Mbp>/Bmpr1b<em1(IMPC)Mbp>
- Zfp329 (zinc finger protein 329): Zfp329<em1(IMPC)J>/Zfp329<em1(IMPC)J>
- Nbas (neuroblastoma amplified sequence): Nbas<tm1b(EUCOMM)Hmgu>/Nbas<+>
- Cidec (cell death-inducing DFFA-like effector c): Cidec<tm1b(EUCOMM)Wtsi>/Cidec<tm1b(EUCOMM)Wtsi>
- Dnase1l2 (deoxyribonuclease 1-like 2): Dnase1l2<tm1.1(KOMP)Wtsi>/Dnase1l2<tm1.1(KOMP)Wtsi>
- Bmp4 (bone morphogenetic protein 4): Bmp4<tm1Blh>/Bmp4<+> PMID:11722794; Bmp4<tm1b(EUCOMM)Hmgu>/Bmp4<+>
- Fhip2a (FHF complex subunit HOOK interacting protein 2A): Fhip2a<em1(IMPC)J>/Fhip2a<em1(IMPC)J>
- Tfap2b (transcription factor AP-2 beta): Tfap2b<tm1b(EUCOMM)Wtsi>/Tfap2b<+>
- Sra1 (steroid receptor RNA activator 1): Sra1<tm1b(EUCOMM)Hmgu>/Sra1<tm1b(EUCOMM)Hmgu>
- Lpp (LIM domain containing preferred translocation partner in lipoma): Lpp<tm1b(KOMP)Wtsi>/Lpp<tm1b(KOMP)Wtsi>
- Cluh (clustered mitochondria homolog): Cluh<em1(IMPC)Ccpcz>/Cluh<+>
- Dpp3 (dipeptidylpeptidase 3): Dpp3<tm1b(EUCOMM)Hmgu>/Dpp3<tm1b(EUCOMM)Hmgu>
- Pepd (peptidase D): Pepd<tm1b(KOMP)Wtsi>/Pepd<tm1b(KOMP)Wtsi>
- Aif1 (allograft inflammatory factor 1): Aif1<tm1.1(KOMP)Wtsi>/Aif1<tm1.1(KOMP)Wtsi>
- Pax2 (paired box 2): Pax2<1Neu>/Pax2<+> PMID:8943028; Pax2<M1Bpb>/Pax2<+> PMID:20221250
- Fam161a (family with sequence similarity 161, member A): Fam161a<tm1b(KOMP)Wtsi>/Fam161a<tm1b(KOMP)Wtsi>
- Rnps1 (RNA binding protein with serine rich domain 1): Rnps1<em1(IMPC)Hmgu>/Rnps1<+>

Further genes annotated to more specific terms (2):
- Mterf4 (mitochondrial transcription termination factor 4)
- Tfb1m (transcription factor B1, mitochondrial)

Identifier: MP:0008259
Synonyms: abnormal optic disc morphology
Parent terms: is a abnormal optic nerve morphology; is a abnormal ocular fundus morphology
Child terms with annotated genes: abnormal optic disk size (1); optic disk coloboma (1); absent optic disk (2)
